GO term: response to cycloheximide
Species: Homo sapiens
Database: Gene Ontology annotations
Description: Any process that results in a change in state or activity of a cell or an organism (in terms of movement, secretion, enzyme production, gene expression, etc.) as a result of a cycloheximide stimulus. Cycloheximide (actidione) is an antibiotic produced by some Streptomyces species which interferes with protein synthesis in eukaryotes.
Identifier: GO:0046898
Synonyms: response to actidione
Parent terms: is a response to alcohol; is a response to ketone; is a response to nitrogen compound
Child terms with annotated genes: cellular response to cycloheximide (1)
Aspect: biological process
Evidence codes: IDA direct assay

Genes annotated directly (1):
- GHR (growth hormone receptor): involved in, IDA PMID:9360546

Shown not to apply (1):
- GHR : involved in, IDA PMID:9360546

Further genes annotated to more specific terms (1):
XRN1
